# acetyltransferase activator activity

Organism: Xenopus tropicalis
Source: Gene Ontology annotations
Aspect: molecular function
Evidence codes: IBA biological aspect of ancestor

Binds to and increases the activity of an acetyltransferase, an enzyme which catalyzes the transfer of an acetyl group to an acceptor molecule.

Genes annotated directly (3):
- naa15 (N(alpha)-acetyltransferase 15, NatA auxiliary subunit): enables, IBA
- naa16 (N(alpha)-acetyltransferase 16, NatA auxiliary subunit): enables, IBA
- naa25 (N(alpha)-acetyltransferase 25, NatB auxiliary subunit): enables, IBA

Identifier: GO:0010698
Synonyms: acetyltransferase stimulator activity
Parent terms: is a enzyme activator activity
